microRNA set: MEIS1
Species: Homo sapiens
Database: miEAA, NPInter mature

microRNAs (3):
hsa-miR-155-3p hsa-miR-501-3p hsa-miR-502-3p
